ABalaaappr
Caenorhabditis elegans, Alliance of Genome Resources curated wild-type expression

embryonic cell

Identifier: WBbt:0006029
Parent terms: is a embryonic cell

Genes expressed here (2):
- egl-18 (Putative transcription factor egl-18): (Nematoda Life Stage, in situ reporter) PMID:11532911
- elt-6 (Transcription factor elt-6): (Nematoda Life Stage, in situ reporter) PMID:11532911
